# poly(A)+ mRNA export from nucleus

Organism: Danio rerio
Source: Gene Ontology annotations
Aspect: biological process
Evidence codes: IBA biological aspect of ancestor; IEA electronic annotation; IMP mutant phenotype

The directed movement of poly(A)+ mRNA out of the nucleus into the cytoplasm.

Genes annotated directly (1):
- gle1 (GLE1 RNA export mediator): acts upstream of or within, IMP PMID:26921650 | involved in, IEA; IBA

Genes annotated directly: involved in, IBA (10):
nup93, nxt2, zc3h11a, poldip3, nup133, pcid2, iws1, thoc2, ran, eny2

Identifier: GO:0016973
Synonyms: poly(A) mRNA export from nucleus; poly(A)+ mRNA export from cell nucleus; poly(A)+ mRNA export out of nucleus; poly(A)+ mRNA transport from nucleus to cytoplasm; poly(A)+ mRNA-nucleus export
Parent terms: is a mRNA export from nucleus
